Organism: Macaca mulatta
Source: Gene Ontology annotations
Aspect: molecular function
Evidence codes: IEA electronic annotation

Genes annotated directly: enables, IEA (5):
- CACNA1E
- HCN1 (hyperpolarization activated cyclic nucleotide gated potassium channel 1)
- KCNQ3
- PKD2
- TMEM43 (transmembrane protein 43)

Further genes annotated to more specific terms (132):
- ABCC9 (ATP binding cassette subfamily C member 9)
- CACHD1 (cache domain containing 1)
- CACNA1A
- CACNA1B
- CACNA1C
- CACNA1D
- CACNA1F
- CACNA1G
- CACNA1H
- CACNA1I
- CACNA1S
- CACNA2D1
- CACNA2D2
- CACNA2D3
- CACNA2D4
- CACNB1
- CACNB2
- CACNB3
- CACNB4
- CACNG1
- CACNG2
- CACNG3
- CACNG4
- CACNG5
- CACNG7
- CACNG8
- CALHM1 (calcium homeostasis modulator 1)
- CATSPER1
- CATSPER3
- CATSPER4
- CNGA2 (cyclic nucleotide gated channel subunit alpha 2)
- CNGA4 (cyclic nucleotide gated channel subunit alpha 4)
- GRM7 (glutamate metabotropic receptor 7)
- HCN2 (hyperpolarization activated cyclic nucleotide gated potassium and sodium channel 2)
- HCN3 (hyperpolarization activated cyclic nucleotide gated potassium channel 3)
- HCN4 (hyperpolarization activated cyclic nucleotide gated potassium channel 4)
- HVCN1 (hydrogen voltage gated channel 1)
- KCNA1
- KCNA10
- KCNA2
- KCNA3
- KCNA4
- KCNA5
- KCNA6
- KCNA7
- KCNAB1
- KCNAB2
- KCNAB3
- KCNB1
- KCNB2
- KCNC1
- KCNC2
- KCNC3
- KCNC4
- KCND1
- KCND2
- KCND3
- KCNE3
- KCNE4
- KCNE5
- KCNF1
- KCNG1
- KCNG2
- KCNG3
- KCNG4
- KCNH1
- KCNH2
- KCNH3
- KCNH4
- KCNH5
- KCNH6
- KCNH7
- KCNH8
- KCNIP2
- KCNJ1 (potassium inwardly rectifying channel subfamily J member 1)
- KCNJ10 (potassium inwardly rectifying channel subfamily J member 10)
- KCNJ11 (potassium inwardly rectifying channel subfamily J member 11)
- KCNJ12 (potassium inwardly rectifying channel subfamily J member 12)
- KCNJ13 (potassium inwardly rectifying channel subfamily J member 13)
- KCNJ14 (potassium inwardly rectifying channel subfamily J member 14)
- KCNJ15 (potassium inwardly rectifying channel subfamily J member 15)
- KCNJ16 (potassium inwardly rectifying channel subfamily J member 16)
- KCNJ2 (potassium inwardly rectifying channel subfamily J member 2)
- KCNJ3 (potassium inwardly rectifying channel subfamily J member 3)
- KCNJ4 (potassium inwardly rectifying channel subfamily J member 4)
- KCNJ5 (potassium inwardly rectifying channel subfamily J member 5)
- KCNJ6 (potassium inwardly rectifying channel subfamily J member 6)
- KCNJ8 (potassium inwardly rectifying channel subfamily J member 8)
- KCNJ9 (potassium inwardly rectifying channel subfamily J member 9)
- KCNK1 (potassium two pore domain channel subfamily K member 1)
- KCNK10 (potassium two pore domain channel subfamily K member 10)
- KCNK12 (potassium two pore domain channel subfamily K member 12)
- KCNK13 (potassium two pore domain channel subfamily K member 13)
- KCNK16 (potassium two pore domain channel subfamily K member 16)
- KCNK17 (potassium two pore domain channel subfamily K member 17)
- KCNK18 (potassium two pore domain channel subfamily K member 18)
- KCNK2 (potassium two pore domain channel subfamily K member 2)
- KCNK3 (potassium two pore domain channel subfamily K member 3)
- KCNK4 (potassium two pore domain channel subfamily K member 4)
- KCNK5 (potassium two pore domain channel subfamily K member 5)
- KCNK6 (potassium two pore domain channel subfamily K member 6)
- KCNK7 (potassium two pore domain channel subfamily K member 7)
- KCNK9 (potassium two pore domain channel subfamily K member 9)
- KCNMA1 (potassium calcium-activated channel subfamily M alpha 1)
- KCNN1 (potassium calcium-activated channel subfamily N member 1)
- KCNN2 (potassium calcium-activated channel subfamily N member 2)
- KCNN3 (potassium calcium-activated channel subfamily N member 3)
- KCNQ1
- KCNQ2
- KCNQ4
- KCNQ5
- KCNS1
- KCNS2
- KCNS3
- KCNT1 (potassium sodium-activated channel subfamily T member 1)
- KCNT2 (potassium sodium-activated channel subfamily T member 2)
- KCNV1
- KCNV2
- LRRC26 (leucine rich repeat containing 26)
- LRRC38 (leucine rich repeat containing 38)
- LRRC52 (leucine rich repeat containing 52)
- LRRC55 (leucine rich repeat containing 55)
- MRPS6 (mitochondrial ribosomal protein S6)
- OPRM1 (opioid receptor mu 1)
- RYR1 (ryanodine receptor 1)
- SCN2B
- SNAP25 (synaptosome associated protein 25)
- TMC1 (transmembrane channel like 1)
- TMC2 (transmembrane channel like 2)
- TPCN2 (two pore segment channel 2)
- TRAPPC1 (trafficking protein particle complex subunit 1)
- TSPOAP1 (TSPO associated protein 1)

GO term: voltage-gated monoatomic cation channel activity
Enables the transmembrane transfer of a cation by a voltage-gated channel. A cation is a positively charged ion. A voltage-gated channel is a channel whose open state is dependent on the voltage across the membrane in which it is embedded.
Identifier: GO:0022843
Parent terms: is a voltage-gated monoatomic ion channel activity; is a monoatomic cation channel activity
Child terms with annotated genes: voltage-gated calcium channel activity (38); voltage-gated potassium channel activity (99); voltage-gated proton channel activity (1)
